Transcription factor: MBD3 (methyl-CpG binding domain protein 3)
Species: Homo sapiens
Database: ChEA3, GTEx co-expression library
Content: the 300 genes whose expression follows the factor's most closely across GTEx samples

Co-expressed genes (300):
BTBD2, NF2, RNF208, SGTA, TBC1D13, MAP3K10, HSD11B1L, FDX2, ERI3, PTPA, ANTKMT, B4GALT2, DEAF1, PALM, POLR3H, FIZ1, USF2, ZNF358, C19orf25, LRP3, MLST8, SNPH, CCDC106, DGKZ, PHC3,
METTL26, ABHD8, KCNN1, AGAP3, RPS19BP1, NELFB, PPP1R26, NSMF, ZNF428, PIN1, CCDC85B, BAD, EVI5L, ELF1, TMEM222, JPH3, UROS, MON1A, TUSC2, PLEKHM2, NANOS3, TNK2, UBE2M, C1orf122, ZNF771,
GATD1, MRPS26, SAMD1, SCAF1, MRPL41, STOML1, FXYD7, SEC24B, CDIP1, NCS1, BRD3OS, KCNIP3, COPS9, SGSM2, NAT14, BRSK1, STAG1, HBP1, HSPBP1, LAGE3, ZNF853, MYPOP, CHST10, KCNH3, XRN1,
C2CD4C, FASTK, LHX2, NGRN, ARL6IP4, RASL10A, ELFN2, SCAF11, SEMA6B, SSBP4, IQGAP1, TLE5, ATXN3, DENND4C, TSPOAP1, NRSN2, CCDC92, DVL1, NR4A2, SNRNP25, ZNF791, MZT2B, TFPT, C1QL2, TMA7,
FBXL15, ENTREP2, NDUFB8, SELENOW, PYCR3, PPP1R3F, SERP2, FBXL19, ADGRB1, ARID4A, RHBDD3, RABL6, SP3, USP8, BRWD3, MT-ATP8, RUNDC3A, RIMS4, AQR, TXNL4A, ZFTRAF1, CENPC, TCEA2, WASHC2C, NDUFAF8,
SPHK2, NPAT, INSYN1, BNIP2, CASKIN1, STMN3, ANKRD24, DLGAP3, TENT2, ATXN7L3, NAA38, ARNT, UBE4A, HHIPL1, VPS13B, PSD, PKN2, USE1, CTNNA2, CHST1, THOP1, MORN4, BRINP2, UCK1, CAMK2N1,
MCF2L2, CA11, CAMK2A, MCMBP, PPP1R9B, CST3, SFXN5, PDZD4, TMEM9, SEPTIN5, CACNG7, ADGRB2, CTNND2, DSCAM, SHANK1, ATAT1, CTDSPL2, MIB2, RBL2, HDDC2, TAF2, MRPL28, COL20A1, LRRC4B, SLC71A1,
WASHC4, SOHLH1, FNDC10, TMEM94, PHACTR3, NIPBL, NACC1, MLF2, B3GAT1, ANKRD54, PELP1, RNF169, ZNF800, KDM5A, DBNDD1, BCAN, ZER1, DPF1, ANKS3, NOVA2, MT-ND4L, PIK3R2, MAPK11, DDA1, GADD45GIP1,
SNAI3-AS1, RBM27, CDK12, MAP3K2, LSM4, ZNF136, SP1, MT3, SLC25A18, ADGRA1, ASPNAT, CIAO3, PTOV1, DDX6, NUP153, CBX6, KIF1A, ZNF444, SMYD5, TADA3, TMEM121, GDF11, RAPGEF4, OLFM1, STK32C,
FBXO41, WSB2, B3GAT3, REEP2, SMIM29, VPS37D, NPM2, MT-ND3, CFAP410, DCLK2, CNIH2, CSPG5, TMEM129, CTBP1, DPYSL4, DLG4, TTC9B, LTN1, FAM107A, RAP1B, METRN, KIF5A, POMGNT1, PACSIN1, GAS2L1,
COL26A1, PRKAA1, KCNK4, LIMK1, MAP2K2, TNPO2, GAREM2, FBLL1, MEGF8, SHPRH, ATP11B, SMIM45, SERGEF, TTBK1, L3MBTL2, LINGO1, B4GALNT4, SMIM10L2A, PTN, KMT2E, CSAG1, TMEM160, TMEM132A, ARFRP1, BAALC,
FOXG1, MAPK10, NUDT3, LY6H, MRE11, DLL3, LMTK3, HMX1, PDCD6IP, PIAS1, MMP17, BRF1, GDF1, FRS3, ZGLP1, PPP1R37, ADCY2, ZNF710-AS1, MGAT5B, BAIAP2-DT, IQCE, NEIL2, SCAF8, MCM9, VSTM2L
